Set: PMC4378994-pone.0116668.s006.xlsx-miR 171 Unique Genes up-Symbol
Species: Homo sapiens
Database: Enrichr library Rummagene signatures
Study: PMC4378994
Set type: gene sets mined from supplementary tables of open-access papers
Resource: https://rummagene.com/

Labelled up (152):
ACLY, ADAM9, ALDH1B1, ANGPT1, ANKLE2, ANKRD46, ANLN, ARL1, ATP6V1C1, ATP9A, AURKA, B4GALT1, BMPER, BUB3, CAPRIN1, CCDC80, CD59, CEACAM1, CEACAM5, CEACAM6, CEACAM7, CHSY3, CLIP4, CNOT7, CNST,
COG3, COL11A1, COL4A2, CORO1C, CRY1, CTNNAL1, CTPS1, DACT1, DDX10, DERL1, DHX40, DHX9, DIO2, DOCK10, DPY19L1, DSP, EGR2, ELOA, EOGT, EP400, ESYT2, ETS1, FAT1, FILIP1L, FLNB,
FNDC3A, GBP1, GBP2, GBP3, GOLT1B, GOPC, GREM1, HEATR5B, HIF1A, HMGCR, IFIT2, IL7R, ILF3, ITGA1, ITPRID2, KATNAL1, KCNMA1, KIF23, KIF5B, KLHL9, MAP2K4, MAPK1IP1L, MARCHF4, MBTPS1, MCFD2,
MET, MMP1, MTAP, MYO1B, MYO9A, NCAPD2, NCEH1, NCKAP1, NEDD4, NET1, NOX4, NT5E, NTM, NUDT21, NUP153, NUP205, PAQR3, PITRM1, PLAT, PLOD2, PLS3, POLR2B, POSTN, PPP1CB, PPP3CB,
PRRC1, PRRC2C, PSG1, PSG3, PSG4, PSG6, PSG7, PSG8, PSG9, PTGS1, PTPN13, RASA1, RIOK3, RPRD1A, RUNX1, SCAF11, SEL1L3, SGCD, SH3RF1, SHROOM2, SKIC3, SLC25A24, SLC30A7, SLC36A1, SLC39A14,
SLF2, SLK, SMAP1, SOCS5, SORT1, SPIRE1, SSR3, STAT1, STT3B, STX12, TARS1, TBL1XR1, TEX2, TLN1, TOMM20, TPM1, TRAF5, TSPAN2, TTL, TXNRD1, U2SURP, UBE2G1, WDFY1, XYLT1, YOD1,
YTHDF3, ZSWIM4
